# TMEM30A

Organism: Homo sapiens
Source: miEAA, NPInter mature

microRNAs (168):
hsa-miR-519a-3p, hsa-miR-527, hsa-miR-590-3p, hsa-miR-545-3p, hsa-miR-19a-3p, hsa-miR-146a-3p, hsa-miR-3183, hsa-miR-875-3p, hsa-miR-374a-3p, hsa-miR-4330, hsa-miR-223-3p, hsa-miR-619-3p, hsa-miR-4256, hsa-miR-3123, hsa-miR-570-3p, hsa-miR-148a-3p, hsa-miR-4311, hsa-miR-3174, hsa-miR-299-3p, hsa-miR-32-3p, hsa-miR-30b-3p, hsa-miR-132-3p, hsa-miR-1179, hsa-miR-181c-3p, hsa-miR-4268,
hsa-miR-499a-3p, hsa-miR-320a-3p, hsa-miR-107, hsa-miR-664a-3p, hsa-miR-513b-5p, hsa-miR-7-1-3p, hsa-miR-188-3p, hsa-miR-485-3p, hsa-miR-211-5p, hsa-miR-181a-3p, hsa-miR-320c, hsa-miR-551b-3p, hsa-miR-888-3p, hsa-miR-575, hsa-miR-4310, hsa-miR-410-3p, hsa-miR-877-3p, hsa-miR-320e, hsa-miR-3117-3p, hsa-miR-136-3p, hsa-miR-3163, hsa-miR-3176, hsa-miR-3145-3p, hsa-miR-889-3p, hsa-miR-509-3p,
hsa-miR-524-3p, hsa-miR-26b-3p, hsa-miR-1243, hsa-miR-409-3p, hsa-miR-320d, hsa-miR-27a-3p, hsa-miR-335-3p, hsa-miR-583, hsa-miR-519b-3p, hsa-miR-4293, hsa-miR-362-3p, hsa-miR-455-3p, hsa-miR-124-3p, hsa-miR-548l, hsa-miR-195-3p, hsa-miR-1264, hsa-miR-30e-3p, hsa-miR-212-3p, hsa-miR-218-2-3p, hsa-miR-495-3p, hsa-miR-23a-3p, hsa-miR-3074-3p, hsa-miR-30d-3p, hsa-miR-629-3p, hsa-miR-569,
hsa-miR-606, hsa-miR-579-3p, hsa-miR-320b, hsa-miR-378a-3p, hsa-miR-302d-3p, hsa-miR-605-5p, hsa-miR-466, hsa-miR-766-3p, hsa-miR-3169, hsa-miR-3147, hsa-miR-378b, hsa-miR-3065-3p, hsa-miR-378c, hsa-miR-509-3-5p, hsa-miR-224-3p, hsa-miR-488-3p, hsa-miR-513a-3p, hsa-miR-28-3p, hsa-miR-517c-3p, hsa-miR-582-3p, hsa-miR-193a-3p, hsa-miR-422a, hsa-miR-493-3p, hsa-miR-26a-2-3p, hsa-miR-181b-5p,
hsa-miR-10b-3p, hsa-miR-518a-3p, hsa-miR-30a-3p, hsa-miR-614, hsa-miR-380-3p, hsa-miR-4282, hsa-miR-30c-1-3p, hsa-miR-617, hsa-miR-373-3p, hsa-miR-1206, hsa-miR-128-3p, hsa-miR-205-3p, hsa-miR-219a-1-3p, hsa-miR-144-3p, hsa-miR-3170, hsa-miR-544a, hsa-miR-19b-1-5p, hsa-miR-329-3p, hsa-miR-656-3p, hsa-miR-3166, hsa-miR-204-5p, hsa-miR-3133, hsa-miR-543, hsa-miR-548p, hsa-miR-625-3p,
hsa-miR-942-5p, hsa-miR-4286, hsa-miR-3126-3p, hsa-miR-587, hsa-miR-377-3p, hsa-miR-519c-3p, hsa-miR-429, hsa-miR-3120-3p, hsa-miR-1297, hsa-miR-936, hsa-miR-191-3p, hsa-miR-302c-3p, hsa-miR-219a-2-3p, hsa-miR-655-3p, hsa-miR-182-3p, hsa-miR-193b-3p, hsa-miR-100-3p, hsa-miR-496, hsa-miR-16-2-3p, hsa-miR-1286, hsa-miR-571, hsa-miR-96-3p, hsa-miR-490-3p, hsa-miR-3125, hsa-miR-7-2-3p,
hsa-miR-517-5p, hsa-miR-624-3p, hsa-miR-520d-3p, hsa-miR-23b-3p, hsa-miR-522-3p, hsa-miR-2276-3p, hsa-miR-4262, hsa-miR-1261, hsa-miR-375-3p, hsa-miR-181d-5p, hsa-miR-4272, hsa-miR-1272, hsa-miR-3185, hsa-miR-27b-3p, hsa-miR-1244, hsa-miR-573, hsa-miR-103a-2-5p, hsa-miR-374b-3p
